Organism: Candidozyma auris
Source: Gene Ontology annotations
Aspect: cellular component
Evidence codes: IEA electronic annotation

Genes annotated directly (3):
- B9J08_001464: located in, IEA
- B9J08_004259: located in, IEA
- B9J08_005071: located in, IEA

Further genes annotated to more specific terms (113):
- ACT1 (actin)
- B9J08_000002
- B9J08_000067
- B9J08_000071
- B9J08_000074
- B9J08_000131
- B9J08_000170
- B9J08_000258
- B9J08_000269
- B9J08_000354
- B9J08_000417
- B9J08_000473
- B9J08_000474
- B9J08_000485
- B9J08_000492
- B9J08_000510
- B9J08_000517
- B9J08_000561
- B9J08_000587
- B9J08_000748
- B9J08_000756
- B9J08_000790
- B9J08_000810
- B9J08_000822
- B9J08_000945
- B9J08_000970
- B9J08_000984
- B9J08_000987
- B9J08_001082
- B9J08_001137
- B9J08_001230
- B9J08_001311
- B9J08_001340
- B9J08_001432
- B9J08_001463
- B9J08_001636
- B9J08_001780
- B9J08_001868
- B9J08_002047
- B9J08_002083
- B9J08_002203
- B9J08_002206
- B9J08_002223
- B9J08_002322
- B9J08_002323
- B9J08_002401
- B9J08_002414
- B9J08_002464
- B9J08_002608
- B9J08_002611
- B9J08_002738
- B9J08_002807
- B9J08_002819
- B9J08_002829
- B9J08_002838
- B9J08_002974
- B9J08_003002
- B9J08_003034
- B9J08_003069
- B9J08_003241
- B9J08_003359
- B9J08_003360
- B9J08_003387
- B9J08_003471
- B9J08_003515
- B9J08_003612
- B9J08_003828
- B9J08_003854
- B9J08_004042
- B9J08_004066
- B9J08_004138
- B9J08_004182
- B9J08_004188
- B9J08_004339
- B9J08_004448
- B9J08_004452
- B9J08_004456
- B9J08_004653
- B9J08_004797
- B9J08_004902
- B9J08_004935
- B9J08_004936
- B9J08_004938
- B9J08_004970
- B9J08_005030
- B9J08_005083
- B9J08_005148
- B9J08_005213
- B9J08_005249
- B9J08_005283
- B9J08_005331
- B9J08_005346
- B9J08_005564
- CDC10 (septin CDC10)
- CDR1 (ATP-binding cassette multidrug transporter)
- CJI97_000297
- CJI97_001576
- CJI97_002441
- CJI97_002518
- CJI97_002934
- CJI97_003141
- CJI97_004583
- CNA1
- ELM1
- ERG11 (sterol 14-demethylase)
- FKS1
- GLC7 (type 1 serine/threonine-protein phosphatase catalytic subunit GLC7)
- GPA2 (guanine nucleotide-binding protein subunit alpha)
- MDR1 (Mdr1p)
- PMR1 (Ca(2+)/Mn(2+)-transporting P-type ATPase PMR1)
- RAS1 (Ras family GTPase RAS1)
- RHO1 (Rho family GTPase RHO1)
- TAO3

GO term: cell periphery
The broad region around and including the plasma membrane of a cell, encompassing the cell cortex (inside the cell), the plasma membrane, and any external encapsulating structures.
Identifier: GO:0071944
Parent terms: is a cellular anatomical structure
Child terms with annotated genes: plasma membrane (41); cell cortex (81)
